microRNA set: RP1-39G22.7
Species: Homo sapiens
Database: miEAA, NPInter mature

microRNAs (5):
hsa-miR-499a-3p, hsa-miR-106a-3p, hsa-miR-208b-3p, hsa-miR-208a-3p, hsa-miR-369-3p
